GO term: positive regulation of cellular response to heat
Species: Rattus norvegicus
Database: Gene Ontology annotations
Description: Any process that activates or increases the frequency, rate or extent of cellular response to heat.
Identifier: GO:1900036
Synonyms: activation of cellular response to heat stress; positive regulation of cellular response to heat stress; up regulation of cellular response to heat stress; up-regulation of cellular response to heat stress; upregulation of cellular response to heat stress
Parent terms: is a positive regulation of cellular process; is a positive regulation of response to stimulus; is a regulation of cellular response to heat
Regulates: positively regulates cellular response to heat
Aspect: biological process
Evidence codes: ISO sequence orthology

Genes annotated directly (1):
- Ier5 (immediate early response 5): involved in, ISO
